Relations of Homo sapiens UBQLNL in curated interaction databases, through Pathway Commons

UBQLNL interacts with ASPA (IntAct) [PMID 32814053]; ATXN10 (IntAct) [PMID 32814053]; DESI1 (IntAct/BioGRID) [PMID 32296183]; HEXB (IntAct) [PMID 32814053]; HGS (IntAct/BioGRID) [PMID 32296183]; JPH3 (IntAct) [PMID 32814053]; KLF11 (IntAct) [PMID 32814053]; LMNA (BioGRID) [PMID 24623722]; RNF123 (BioGRID) [PMID 29676528]; TARDBP (IntAct) [PMID 32814053].